Esophageal Neoplasms
Rattus norvegicus, Rat Genome Database disease ontology annotations

Tumors or cancer of the ESOPHAGUS.

Identifier: DOID:9000117
Synonyms: Esophageal Neoplasm; Esophagus Neoplasm; Esophagus Neoplasms
Parent terms: is a esophageal disease; is a Head and Neck Neoplasms; is a Gastrointestinal Neoplasms
Child terms with annotated genes: esophagus adenocarcinoma (52); esophageal cancer (5537)
Further genes annotated only to more specific terms: 5493
Evidence codes: IDA direct assay; IEP expression pattern; ISO sequence orthology

Genes annotated directly (77):
- Abcb1a (ATP binding cassette subfamily B member 1A): ISO from CTD PMID:21332314
- Abl1 (ABL proto-oncogene 1, non-receptor tyrosine kinase): ISO from CTD PMID:21472143
- Actb (actin, beta): ISO from CTD PMID:15986332
- Adh7 (alcohol dehydrogenase 7 (class IV), mu or sigma polypeptide): ISO from CTD PMID:18500343
- Akap13 (A-kinase anchoring protein 13): ISO from CTD PMID:17068819
- Aldh2 (aldehyde dehydrogenase 2 family member): ISO from CTD PMID:8850269
- Alox15 (arachidonate 15-lipoxygenase): ISO from CTD PMID:11406566
- Aqp3 (aquaporin 3 (Gill blood group)): ISO from CTD PMID:21401805
- Bax (BCL2 associated X, apoptosis regulator): ISO from CTD PMID:17634542
- Bbc3 (Bcl-2 binding component 3): ISO from CTD PMID:16481741
- Bcl2 (BCL2, apoptosis regulator): ISO from CTD PMID:21472143
- Bcl2a1 (BCL2-related protein A1): ISO from CTD PMID:17634542
- Bsg (basigin): ISO from CTD PMID:36574092
- Casp8 (caspase 8): ISO from CTD PMID:17450141
- Ccnd1 (cyclin D1): ISO from CTD PMID:12235107
- Ccnh (cyclin H): ISO from CTD PMID:30705370
- Cdh13 (cadherin 13): ISO from CTD PMID:18729198
- Cdkn1a (cyclin-dependent kinase inhibitor 1A): disease progression, ISO PMID:11903577
- Cdkn2a (cyclin-dependent kinase inhibitor 2A): IEP PMID:10969811; ISO from CTD PMID:18410530
- Cryab (crystallin, alpha B): ISO from CTD PMID:15986332
- Csf3 (colony stimulating factor 3): ISO from CTD PMID:7692001
- Cxcl2 (C-X-C motif chemokine ligand 2): ISO from CTD PMID:21509778
- Cyp19a1 (cytochrome P450, family 19, subfamily a, polypeptide 1): ISO from CTD PMID:21472143
- Cyp26a1 (cytochrome P450, family 26, subfamily a, polypeptide 1): ISO from CTD PMID:18059332
- Egfr (epidermal growth factor receptor): ISO from CTD PMID:21298351
- Eno1 (enolase 1): ISO from CTD PMID:15986332
- Erbb2 (erb-b2 receptor tyrosine kinase 2): ISO from CTD PMID:22042947
- Fas (Fas cell surface death receptor): ISO PMID:9605741
- Faslg (Fas ligand): ISO PMID:9605741
- Fgfr2 (fibroblast growth factor receptor 2): ISO from CTD PMID:39919334
- Gapdh (glyceraldehyde-3-phosphate dehydrogenase): ISO from CTD PMID:15986332
- Ghrl (ghrelin and obestatin prepropeptide): ISO from CTD PMID:21472143
- Gng7 (G protein subunit gamma 7): ISO from CTD PMID:18219292
- Grik2 (glutamate ionotropic receptor kainate type subunit 2): ISO from CTD PMID:30705370
- Gstt1 (glutathione S-transferase theta 1): susceptibility, ISO PMID:15526353
- Kdr (kinase insert domain receptor): ISO from CTD PMID:21472143
- Lgals3 (galectin 3): ISO from CTD PMID:17634542
- Macir (macrophage immunometabolism regulator): ISO from CTD PMID:30705370
- Map3k3 (mitogen activated protein kinase kinase kinase 3): ISO from CTD PMID:17068819
- Marchf8 (membrane associated ring-CH-type finger 8): ISO from CTD PMID:17068819
- Met (MET proto-oncogene, receptor tyrosine kinase): ISO from CTD PMID:22042947
- Mir145 (microRNA 145): ISO from CTD PMID:21248297
- Mir200c (microRNA 200c): ISO from CTD PMID:21248297
- Mir21 (microRNA 21): ISO from CTD PMID:21248297
- Mir98 (microRNA 98): ISO from CTD PMID:27270317
- Mlh3 (mutL homolog 3): ISO from CTD PMID:16981255
- Mmp14 (matrix metallopeptidase 14): ISO from CTD PMID:21472143
- Myc (MYC proto-oncogene, bHLH transcription factor): treatment, IDA PMID:22844359
- Nos2 (nitric oxide synthase 2): ISO from CTD PMID:15264214
- Nos3 (nitric oxide synthase 3): ISO from CTD PMID:21472143
- Nr1i2 (nuclear receptor subfamily 1, group I, member 2): ISO from CTD PMID:21977915
- Phb1 (prohibitin 1): ISO from CTD PMID:15986332
- Prdx1 (peroxiredoxin 1): ISO from CTD PMID:15986332
- Prdx2 (peroxiredoxin 2): ISO from CTD PMID:15986332
- Ptgs1 (prostaglandin-endoperoxide synthase 1): ISO from CTD PMID:12189197
- Ptgs2 (prostaglandin-endoperoxide synthase 2): ISO from CTD PMID:11059772 | susceptibility, ISO PMID:16083713
- Rprm (reprimo, TP53 dependent G2 arrest mediator homolog): ISO from CTD PMID:17121882
- Runx3 (RUNX family transcription factor 3): ISO from CTD PMID:18058463
- Serpinb3 (serpin family B member 3): ISO from CTD PMID:15986332
- Sfn (stratifin): ISO from CTD PMID:15986332
- Slc30a7 (solute carrier family 30 member 7): ISO from CTD PMID:17068819
- Smyd2 (SET and MYND domain containing 2): ISO from CTD PMID:25825497
- Snai2 (snail family transcriptional repressor 2): ISO from CTD PMID:17068819
- Sod2 (superoxide dismutase 2): ISO from CTD PMID:11053990
- Sst (somatostatin): ISO from CTD PMID:17999418
- Tgfbr2 (transforming growth factor, beta receptor 2): ISO from CTD PMID:10789724
- Tgm2 (transglutaminase 2): ISO from CTD PMID:17068819
- Tnfrsf10b (TNF receptor superfamily member 10b): ISO from CTD PMID:21472143
- Tp53 (tumor protein p53): IEP PMID:26439224; ISO from CTD PMID:12706858; ISO PMID:16778087; 1 more
- Tpm1 (tropomyosin 1): ISO from CTD PMID:15986332
- Tpm4 (tropomyosin 4): ISO from CTD PMID:15986332
- Trmt11 (tRNA methyltransferase 11): ISO from CTD PMID:30705370
- Tufm (Tu translation elongation factor, mitochondrial): ISO from CTD PMID:15986332
- Uchl1 (ubiquitin C-terminal hydrolase L1): ISO from CTD PMID:15930319
- Wif1 (Wnt inhibitory factor 1): ISO from CTD PMID:17384664
- Xiap (X-linked inhibitor of apoptosis): ISO from CTD PMID:17611394
- Xrcc3 (X-ray repair cross complementing 3): ISO from CTD PMID:21347786

Genes annotated directly: ISO from CTD (4):
Dcc, Lzts1, Rnf6, Wwox
